# KP2

Organism: Homo sapiens
Source: Harmonizome dataset CCLE Cell Line Gene Expression Profiles
Set type: cell line
Association: gene-cell line associations by differential expression of gene across cell lines
Measurement: gene expression by microarray

Human pancreatic cancer cell line of primary pancreatic origin. (BRENDA Tissue and Enzyme Source Ontology, BTO_0003550)

High expression (202):
SPAG16, BTBD16, FAM81B, SRGAP3, CIMAP3, LOC100507547, FBLN1, ZNF436-AS1, ERGIC1, DRC1, IRAG1-AS1, CST5, OSBPL9, GIPC1, CREG2, LOC100287896, CFAP45, ABHD8, DNAI7, SLC16A7, RDM1, PER3, LRRC23, CLXN, FNDC11,
CFAP126, WFDC3, PACSIN3, FOXJ1, NDUFB7, RHBDL2, MACC1, MOB3C, CFAP54, CCHCR1, SNCG, COL4A4, H1-5, NPHP1, MZT2B, PKD1L2, NET1, ZNF488, CATSPER1, SV2A, OSBPL3, ARHGAP42, TMPRSS11E, HS2ST1, IQSEC2,
GET4, VWA5A, RASSF7, RNASE1, FBXL17, DNAJB1, LOC100507291, PADI1, CTNNBIP1, SPATA17, OSCP1, KLK6, PLAT, SYCE1, BAD, MKNK1, SMIM5, LTBP3, PLEKHG6, PROM2, ETAA1, GKN1, FANK1, ZBED2, JHY,
SYT8, PCDH1, WDR31, UPK3B, TRIM32, HOXA-AS2, APOBEC3C, MTARC2, SORCS2, TAB3, MB, TOMM34, ZNF836, COPG2, KIAA1217, GLRB, AP2B1, EFHC2, TMEM184A, TEF, RAD50, GATD1, ABO, CLSTN1, ZNF189,
STX17, NR1H3, FUCA1, CRYBG2, CAPN1, DNAL4, OLFML2A, DOCK9, NUDT12, TSC22D1-AS1, NHSL3, TNNI2, NPEPPS, HLA-F-AS1, STYK1, LMNB1, CFAP69, TMEM40, ARMC3, TRAPPC2, COPS7A, ITSN1, DNAJC15, LYPLA2, MUC16,
GEMIN8, RLN2, MMEL1, KBTBD7, MIR205HG, MMRN2, MBNL2, LSM14B, ZMYM5, C1GALT1, MTIF3, JRKL, LINC02905, TMPRSS4, CD109, ALS2CL, DIRAS3, BBLN, BTBD8, KRT13, ADGRF4, RASEF, SPATA24, FUNDC1, ABHD12,
ODAD4, SCEL, KLHL22, GTF2F2, PNPLA4, DHRS9, ME3, NALCN, ZNF514, SLC46A1, EFCAB6, HSPG2, KCTD18, ANK3, ANXA9, EHBP1, TTC12, TSIX, FBXO4, DRD1, VGLL1, CTSH, GALNT7, BCO1, LOC440434,
PLAAT4, IFT70B, MORF4L1, POMT1, ELOVL6, NANOS1, NDFIP2, CLTRN, TSPAN2, ARL4D, INTS6-AS1, TMEM270, DNAJC21, TMEM232, ANKDD1A, SPACA6, DNAJC27, DIAPH3, TMEM80, TRIM5, DDX60L, WNT7A, AHDC1, LINC00472, TRAK1,
TM2D3, FSIP1

Low expression (353):
TMEM242 SLC6A13 ANAPC5 KNG1 EPHA6 MYH7B ATP2B1 CNDP2 LINC01618 LOC647323 NARS1 GOT1L1 LOC100505592 SYT15 CYP4Z1 CELF4 PCDHB9 UGT2B15 SCN8A ADIG MBD1 CHUK DHX33 INSRR ATP5F1B
TSPAN18 ISM1 MARCO DIRC1 PRNT IMPDH1 MAPKBP1 CXCL9 LPO SS18 RNF34 IFNGR2 AGTPBP1 ADAMTS12 HSD11B1 CLEC1A NOPCHAP1 IFNB1 CXXC1 PPID DBN1 PRR3 HTR2A LOC340107 AMN
MRGPRX3 REC114 DNAJB6 CARTPT BTBD6 DDI1 CD8A LINC01549 TIMM44 MSANTD1 ZNF22-AS1 TUBE1 CD300LG EMC4 NXNL2 NPY GPR63 TMCO5A RBFOX3 ALKBH1 ACAN UBE2G2 TAS2R38 DNAJC14 LOC648987
NEU1 CCER1 XPOT SLC6A5 TTBK1 ZCCHC13 AREL1 PDGFRA MED23 ELP2 SGSM2 BEST1 MIXL1 HEATR3 SLC25A3 MIAT CLEC14A WARS1 SERTAD2 CCNA1 C1QTNF9 IZUMO1 ANKRD26P3 SFRP1 IL33R
BRAP IFNGR1 PRM2 CAMKK1 HINT3 PAPOLB USP49 HAND1 LINC00305 KCNJ11 LTB TSPEAR-AS2 ACP4 USP31 KRT31 TPSG1 MRPL18 TP63 PTDSS1 SMARCD1 RMC1 CPA1 WDR93 C6orf58 BEND3
CDC37 DEFB125 OXER1 SLC16A11 CGA HYAL4 TECTB UBALD1 GAS2L2 LSAMP SCAND2P LINC00029 C18ORF21 LCN15 RPRD1A CLDN17 FABP7 TIMM21 PSKH2 ISL2 GRM8 PRPH SLC35E3 ATP5F1A PFAS
VWF MYL2 CABP5 ASPA USH1G SEMA6C BRWD1-AS1 NOL6 MCHR2 CDV3 PPP4R1L COL27A1 CXCL10 SCGB2A2 MAP1LC3B ABCA6 GABRA5 ITPK1 CACTIN EGFL6 PWP1 GPR26 C16orf78 OPN4 AP4E1
CSF1R OR1J2 CSRNP2 NUDT17 CLIC4 CELA1 SPATS2 CSN1S1 MPPE1 CHRNE RRS1 MATN4 CES5A GNPTAB LRRN3 TEX22 C5orf58 ZRANB2-AS1 RIOK1 SMIM13 KRT78 LOC284379 PSMD9 GPR4 PNPLA5
NIM1K FEM1A SLC6A14 LINC00466 OVGP1 FMNL3 PRKAB1 ZFTA SIGLEC9 CFAP65 C18orf54 MLLT1 PUS1 MLIP DNAH8 ACRV1 CCNK LLPH MPV17L2 FGF5 FRRS1L SOD2 LOC100130219 OOSP2 MRPL42
GPAT4 ZSCAN5A BCL2 SERINC1 RP1L1 BMP15 SLC35A1 TSNARE1 REPIN1 GNL3L SPOCK3 KNCN POSTN NXPE1 KPNA5 MED13L LOC284661 APCDD1L FBXO22 LOC253573 TTYH1 SF3B5 SLC27A5 JPH4 ATP8B5P
KIR2DL4 SLC25A32 CFAP97D1 GLDC TSR1 DENR TRPM3 PASD1 IAPP FCRL3 TRIM27 DERL1 EMC7 CECR7 CREBBP KCNK9 MARCHF2 KLF13 HEATR4 MRPL15 RETNLB PSAT1 WTAP CCT2 C2CD2L
DSCR10 CCL8 NOTCH4 KDM7A ASZ1 DRC2 SMAD2 DVL2 DNAJA1 MGAT2 DTX3 ZNF781 CHRM3 RELCH CCDC177 DSCAM-AS1 WDR25 CBLL2 SNX3 GOPC GNAT2 VPS53 SLC10A4 GPR52 ASF1A
HERPUD1 CCN6 CDYL2 LSG1 CALCB SRPRB COX10 LCNL1 TTL MMD2 TIFAB FRS2 SRRM4 MYOZ1 UBE2Q2 SLC26A8 MCEMP1 FRZB KIAA0586 SCN4B BTG4 SACS CIITA CCR5 DISP2
ZNF471 IGLON5 AHRR AHSA1 KLB MYO1G NLGN1 PLAC1 KRTAP9-3 CD52 SCN1A SGCG EIF2B2 TMPRSS15 H3C4 ATP13A1 LY86-AS1 CASR SIGLEC17P LOC729296 EIF3G SLC13A5 CCDC178 NCLN LMNTD1
PPP3R1 LOC440028 PRPSAP2
